# hsa-miR-4448

Organism: Homo sapiens
Source: Harmonizome dataset TargetScan Predicted Conserved microRNA Targets
Set type: microRNA
Association: target gene-microRNA associations predicted using conserved miRNA seed sequences
Measurement: association by computational motif search

Genes (220):
BRWD3, FFAR2, ADAMTS6, TMEM161A, LRRN1, TPRA1, MRPL16, MAT1A, STAC, ARID2, KATNBL1, TGM5, WIZ, CCDC88A, FAM177A1, EGLN1, CUX1, SLC41A1, GDE1, TGM2, MICOS10, DHRS4L2, STRN, DHRS4, HSPB8,
DHRS4L1, ETF1, HOGA1, BRMS1L, TOMM70, SLC7A1, ELOA, RER1, NKRF, NFIX, DLX6, STX17, BAGE4, CCDC43, TNRC6A, CXADR, SHOX2, BAGE3, ANTXR1, BAGE2, CHD2, RHEB, BAGE5, REV3L, ZNFX1,
FOXK1, VPS39, FIGN, ARAP3, OPA3, GID4, HOXB6, LOC253044, SYNGR1, SLC7A6, PTGDR, ATXN7L1, AP3M1, CELF6, NEURL4, COG5, VAX1, CEP19, EFNA3, DACT3, MEIS1, AK4, EPB41, MEGF6, ESRP2,
PAN3, JADE3, POU6F1, SIAH3, TBL1XR1, RAP2B, AMER1, ST8SIA2, RNF4, RAB3B, PIM2, ZNF436, NOL12, SLC28A3, EXTL1, SLC25A36, PEG10, SYNCRIP, CTNND1, SCAF8, CYTH4, MAZ, DESI2, KHDC4, AUTS2,
BPTF, UBE2K, PRRX1, ZNRF2, RNF121, TPM3, BAMBI, SMC1A, TCF3, CSMD3, SHROOM1, PAFAH1B2, ASB4, ZBTB34, UBIAD1, RNF144B, POFUT1, DPH6, DNAJB1, TRMT2B, TAB3, KCNE4, LIN28A, TFDP2, HSF5,
CREBRF, GXYLT1, MYBPHL, CHMP7, TNFAIP3, CDK5R1, SLC36A2, KLK10, NATD1, SZRD1, USF1, RAB6B, RC3H1, BRPF3, NNAT, KIF1C, ANKRD13A, SUN2, TTLL4, PRICKLE2, RNF170, CADM3, GPR137C, FGF1, SLC45A3,
FMO2, ERCC4, PURB, SCD5, SETDB2, RAB15, MICAL3, NSUN5, TOMM40L, PEAR1, LRRC8A, LHX6, CPPED1, TCF7, NAA60, DMWD, SP1, DCX, NDFIP1, CLYBL, GPR107, LPCAT3, FHIP2B, SIPA1L3, POLR2F,
SMG1, DENND4B, HMGA1, COPS2, RRP7A, CPLX1, SYT11, ATXN7L3B, EFNB1, CDIP1, SOX12, S1PR2, ZBTB7B, JAM3, RIMS4, ANKS1A, CREB1, WASF2, MLEC, UBTF, SRSF1, PGM2L1, STK17B, FGD4, LIN7C,
MMP14, GTPBP1, ATF7, SHANK3, GATAD2B, HCFC2, HS6ST3, KIAA0232, SH3TC2, DCLRE1B, KLHDC10, MTMR9, MIDEAS, HNRNPA3, E2F3, NFIB, FMNL3, MTMR3, NKD1, NDST1

Link: http://www.targetscan.org/cgi-bin/targetscan/vert_70/targetscan.cgi?mirg=hsa-miR-4448
